Organism: Mus musculus
Source: Alliance of Genome Resources disease annotations
Evidence codes: IEA electronic annotation

Associated genes (1):
- Chrne (cholinergic receptor, nicotinic, epsilon polypeptide): implicated via orthology, IEA based on CHRNE (Hsa)

Disease: congenital myasthenic syndrome 4B
A congenital myasthenic syndrome characterized by autosomal recessive inheritance of postsynaptic neuromuscular junction defects, early-onset progressive muscle weakness, and kinetic abnormalities of the AChR channel that has material basis in homozygous or compound heterozygous mutation in the CHRNE gene on chromosome 17p13.
Identifier: DOID:0110677
Synonyms: CMS4B; congenital myasthenic syndrome 4B, fast-channel
Parent terms: is a autosomal recessive disease; is a Congenital Myasthenic Syndrome, Fast-Channel; is a congenital myasthenic syndrome 4
